Human rhinovirus B91 2C
Homo sapiens, Enrichr library Virus-Host PPI P-HIPSTer 2020

Set type: human proteins that interact, or are predicted to interact, with a virus or viral protein
Resource: http://phipster.org/

Genes (21):
- ATM (ATM serine/threonine kinase)
- ATP5F1A (ATP synthase F1 subunit alpha)
- BRCA1 (BRCA1 DNA repair associated)
- GRB2 (growth factor receptor bound protein 2)
- PKM (pyruvate kinase M1/2)
- PSMC4 (proteasome 26S subunit, ATPase 4)
- PSMC6 (proteasome 26S subunit, ATPase 6)
- PSMD4 (proteasome 26S subunit ubiquitin receptor, non-ATPase 4)
- SRC (SRC proto-oncogene, non-receptor tyrosine kinase)
- STAT1 (signal transducer and activator of transcription 1)
- TAP2 (transporter 2, ATP binding cassette subfamily B member)
- TERF1 (telomeric repeat binding factor 1)
- TERF2 (telomeric repeat binding factor 2)
- TK1 (thymidine kinase 1)
- VCP (valosin containing protein)
- YWHAB (tyrosine 3-monooxygenase/tryptophan 5-monooxygenase activation protein beta)
- YWHAE (tyrosine 3-monooxygenase/tryptophan 5-monooxygenase activation protein epsilon)
- YWHAG (tyrosine 3-monooxygenase/tryptophan 5-monooxygenase activation protein gamma)
- YWHAH (tyrosine 3-monooxygenase/tryptophan 5-monooxygenase activation protein eta)
- YWHAQ (tyrosine 3-monooxygenase/tryptophan 5-monooxygenase activation protein theta)
- YWHAZ (tyrosine 3-monooxygenase/tryptophan 5-monooxygenase activation protein zeta)
